# FBXW2

Organism: Homo sapiens
Source: miEAA, miRTarBase mature

microRNAs (77):
- hsa-let-7a-5p
- hsa-let-7b-5p
- hsa-let-7c-5p
- hsa-let-7d-5p
- hsa-let-7e-5p
- hsa-let-7f-5p
- hsa-let-7g-5p
- hsa-let-7i-5p
- hsa-miR-106b-5p
- hsa-miR-1273h-5p
- hsa-miR-149-3p
- hsa-miR-1827
- hsa-miR-192-5p
- hsa-miR-215-5p
- hsa-miR-218-5p
- hsa-miR-222-3p
- hsa-miR-25-3p
- hsa-miR-25-5p
- hsa-miR-30b-3p
- hsa-miR-30c-1-3p
- hsa-miR-30c-2-3p
- hsa-miR-3122
- hsa-miR-32-5p
- hsa-miR-363-3p
- hsa-miR-367-3p
- hsa-miR-3689a-3p
- hsa-miR-3689b-3p
- hsa-miR-3689c
- hsa-miR-377-5p
- hsa-miR-3913-5p
- hsa-miR-3927-3p
- hsa-miR-3929
- hsa-miR-4325
- hsa-miR-4451
- hsa-miR-4458
- hsa-miR-4478
- hsa-miR-4500
- hsa-miR-450a-1-3p
- hsa-miR-455-3p
- hsa-miR-4649-3p
- hsa-miR-4695-5p
- hsa-miR-4722-5p
- hsa-miR-4728-5p
- hsa-miR-4768-3p
- hsa-miR-484
- hsa-miR-485-5p
- hsa-miR-589-3p
- hsa-miR-6086
- hsa-miR-6499-3p
- hsa-miR-6513-5p
- hsa-miR-6516-5p
- hsa-miR-655-5p
- hsa-miR-658
- hsa-miR-665
- hsa-miR-6779-5p
- hsa-miR-6780a-5p
- hsa-miR-6785-5p
- hsa-miR-6788-5p
- hsa-miR-6799-5p
- hsa-miR-6807-5p
- hsa-miR-6808-5p
- hsa-miR-6831-5p
- hsa-miR-6840-3p
- hsa-miR-6866-5p
- hsa-miR-6883-5p
- hsa-miR-6884-5p
- hsa-miR-6893-5p
- hsa-miR-7106-5p
- hsa-miR-7112-5p
- hsa-miR-7160-5p
- hsa-miR-7162-3p
- hsa-miR-7703
- hsa-miR-887-5p
- hsa-miR-92a-3p
- hsa-miR-92b-3p
- hsa-miR-940
- hsa-miR-98-5p
